# histamine degradation

Organism: Homo sapiens
Source: HumanCyc, ConsensusPathDB

Genes (2):
- AOC1 (amine oxidase copper containing 1)
- HNMT (histamine N-methyltransferase)
